Gene list: external sensory organ
Species: Drosophila melanogaster
Database: FlyEnrichr library Anatomy GeneRIF
Set type: genes linked to the term through PubMed papers that mention both

Genes (31):
- ac (achaete)
- Arp2 (Actin-related protein 2)
- Arp3 (Actin-related protein 3)
- atk (artichoke)
- bsk (basket)
- Diap1 (Death-associated inhibitor of apoptosis 1)
- Delta (delta)
- dpp (decapentaplegic)
- elB (elbow B)
- ey (eyeless)
- Girdin (girdin)
- Gr2a (Gustatory receptor 2a)
- hb (hunchback)
- hbs (hibris)
- hth (homothorax)
- kay (kayak)
- kirre (kin of irre)
- klu (klumpfuss)
- Lar (Leukocyte-antigen-related-like)
- N (Notch)
- noc (no ocelli)
- nompC (no mechanoreceptor potential C)
- Ptp69D (Protein tyrosine phosphatase 69D)
- rst (roughest)
- sc (scute)
- sdk (sidekick)
- seq (sequoia)
- sns (sticks and stones)
- spdo (sanpodo)
- WASp (WASp)
- wg (wingless)
